Organism: Xenopus tropicalis
Source: Alliance of Genome Resources disease annotations
Evidence codes: IEA electronic annotation

Associated genes (1):
- hoxd13 (homeobox D13): implicated via orthology, IEA based on HOXD13 (Hsa)

Disease: brachydactyly type E1
A brachydactyly characterized by shortening of the fingers, mainly in the metacarpals and metatarsals, that has material basis in heterozygous mutation in the HOXD13 gene on chromosome 2q31.
Identifier: DOID:0110972
Synonyms: BDE1; BRACHYDACTYLY SYNDROME TYPE E
Parent terms: is a genetic disease; is a Congenital Foot Deformities; is a Congenital Hand Deformities; is a Brachydactyly, Type E
